# inorganic anion import across plasma membrane

Organism: Mus musculus
Source: Gene Ontology annotations
Aspect: biological process
Evidence codes: IEA electronic annotation; IMP mutant phenotype; ISO sequence orthology

The directed movement of inorganic anions from outside of a cell, across the plasma membrane and into the cytosol.

Genes annotated directly (2):
- Slc6a1 (solute carrier family 6 (neurotransmitter transporter, GABA), member 1): involved in, IEA; ISO
- Slc12a2 (solute carrier family 12, member 2): involved in, IMP (occurs in astrocyte of the cerebral cortex; has input chloride; part of cellular response to potassium ion) PMID:11940530

Identifier: GO:0098658
Synonyms: inorganic anion import into cell
Parent terms: is a inorganic anion transport; is a inorganic ion import across plasma membrane
